Compound: Ursolic acid
Species: Homo sapiens
Database: DSigDB
Evidence: Therapeutic Target Database

Inhibitor (4):
- HSD11B1 (hydroxysteroid 11-beta dehydrogenase 1)
- PLA2G1B (phospholipase A2 group IB)
- PTPN1 (protein tyrosine phosphatase non-receptor type 1)
- PYGM (glycogen phosphorylase, muscle associated)
